# specification of segmental identity, head (GO:0007380)

Organism: Drosophila melanogaster
Source: FlyEnrichr library GO Biological Process 2018
Set type: genes annotated to a Gene Ontology biological process

Genes (11):
- Antp (Antennapedia)
- croc (crocodile)
- Dfd (Deformed)
- gt (giant)
- hth (homothorax)
- jing (jing)
- kn (knot)
- pb (proboscipedia)
- slp1 (sloppy paired 1)
- tio (tiptop)
- tsh (teashirt)
